Organism: Homo sapiens
Source: Probes & Drugs

Targets (11):
- HDAC4 (histone deacetylase 4): cellular pActivity 5.66
- HDAC10 (histone deacetylase 10): cellular pActivity 5.66
- HDAC9 (histone deacetylase 9): cellular pActivity 5.66
- HDAC7 (histone deacetylase 7): cellular pActivity 5.66
- HDAC5 (histone deacetylase 5): cellular pActivity 5.66
- HDAC3 (histone deacetylase 3): cellular pActivity 5.66
- HDAC2 (histone deacetylase 2): cellular pActivity 5.66
- HDAC8 (histone deacetylase 8): cellular pActivity 5.66
- HDAC1 (histone deacetylase 1): biochemical pActivity 6.17
- HDAC6 (histone deacetylase 6): cellular pActivity 5.66
- HDAC11 (histone deacetylase 11): cellular pActivity 5.66

Compound: PD187440
